Relations of Homo sapiens PCBD1 in curated interaction databases, through Pathway Commons

PCBD1 interacts with ACIN1 (IntAct/BioGRID) [PMID 20195357]; ADSS2 (BioGRID) [PMID 26344197]; AFMID (BioGRID) [PMID 26344197]; APP (IntAct/BioGRID) [PMID 20195357]; ATG14 (IntAct) [PMID 20195357]; ATP1A3 (IntAct) [PMID 20195357]; BBS1 (BioGRID) [PMID 33961781]; BCAN (IntAct) [PMID 20195357]; BRD7 (IntAct/BioGRID) [PMID 20211142]; CACNA1C (BioGRID) [PMID 11461190]; CALCOCO1 (IntAct/BioGRID) [PMID 20211142]; CCDC102A (BioGRID) [PMID 33961781]; CDK5RAP2 (BioGRID) [PMID 21988832]; CEBPZ (IntAct/BioGRID) [PMID 20211142]; CHMP2A (IntAct) [PMID 20195357]; COPS5 (IntAct/BioGRID) [PMID 21145461]; CPLX2 (IntAct) [PMID 20195357]; CUL1 (IntAct/BioGRID) [PMID 21145461]; CUL3 (IntAct/BioGRID) [PMID 21145461]; CUL4A (IntAct/BioGRID) [PMID 21145461]; CUL4B (IntAct/BioGRID) [PMID 21145461]; CUL5 (IntAct/BioGRID) [PMID 21145461]; DCUN1D1 (IntAct/BioGRID) [PMID 21145461]; DENND4A (IntAct/BioGRID) [PMID 20211142]; DIP2C (IntAct/BioGRID) [PMID 20211142].
PCBD1 interacts with DNAJB3 (BioGRID) [PMID 33961781]; DVL2 (IntAct/BioGRID/HPRD) [PMID 16189514]; DYRK1B (BioGRID/HPRD) [PMID 11980910]; EHMT1 (IntAct/BioGRID) [PMID 20211142]; EPB41 (IntAct) [PMID 17353931]; FAM135A (IntAct) [PMID 20195357]; FXR2 (IntAct/BioGRID/HPRD) [PMID 16189514, 20211142, 21516116, 25416956, 31515488]; GABARAP (IntAct) [PMID 20562859]; GABARAPL1 (IntAct) [PMID 20562859]; GORASP2 (IntAct/BioGRID/HPRD) [PMID 16189514, 29892012, 31515488, 32296183]; GPCPD1 (BioGRID) [PMID 33961781]; GTF3C3 (IntAct/BioGRID) [PMID 20211142]; HES4 (IntAct/BioGRID) [PMID 20211142]; HNF1A (IntAct/BioGRID/HPRD) [PMID 9092652, 17353931, 21047120, 21988832, 35140242]; HNF1B (IntAct/BioGRID) [PMID 20211142, 27684187, 32296183, 33961781, 35140242]; HNF4A (IntAct/BioGRID) [PMID 20211142]; HSPA8 (IntAct) [PMID 20195357]; KANK2 (IntAct/BioGRID) [PMID 32296183]; KAT14 (BioGRID) [PMID 33961781]; KIF5A (IntAct) [PMID 20195357]; KIF5B (IntAct) [PMID 20195357]; KLF13 (IntAct/BioGRID) [PMID 20211142]; LACTB (BioGRID) [PMID 33961781]; LNX1 (IntAct/BioGRID/HPRD) [PMID 16189514, 25416956, 32296183]; LRP1B (IntAct) [PMID 20195357].
PCBD1 interacts with MAP1B (IntAct) [PMID 20195357]; MAP7 (IntAct) [PMID 20195357]; MBIP (BioGRID) [PMID 33961781]; MIS18BP1 (IntAct/BioGRID) [PMID 20211142]; MMUT (IntAct) [PMID 20195357]; MYT1L (IntAct) [PMID 20195357]; NCL (IntAct) [PMID 20195357]; NFKB1 (IntAct/BioGRID) [PMID 20211142]; NFKBIA (IntAct) [PMID 20195357]; NIF3L1 (IntAct/BioGRID) [PMID 16189514]; NTAQ1 (IntAct/BioGRID/HPRD) [PMID 16189514, 32296183]; NUDT18 (IntAct/BioGRID/HPRD) [PMID 16189514]; PAH (BioGRID) [PMID 11461190]; PAPOLG (IntAct/BioGRID) [PMID 20211142]; PCBD2 (IntAct/BioGRID) [PMID 20211142, 33961781]; PGAM5 (IntAct) [PMID 20195357]; PGRMC2 (HPRD) [PMID 16189514]; PHF6 (BioGRID) [PMID 33961781]; PICK1 (IntAct/BioGRID) [PMID 32296183]; PLEKHA7 (BioGRID) [PMID 33961781]; POLR3A (IntAct/BioGRID) [PMID 20211142]; PRNP (IntAct/BioGRID) [PMID 29791485]; PRRC2C (IntAct) [PMID 20195357]; PSMA1 (IntAct/BioGRID) [PMID 32296183]; PTPDC1 (BioGRID) [PMID 33961781].
PCBD1 interacts with RAF1 (BioGRID) [PMID 36244648]; RBL2 (IntAct/BioGRID) [PMID 20211142]; RPS12 (IntAct) [PMID 20195357]; RPS24 (IntAct/BioGRID) [PMID 20195357]; SAP30 (IntAct/BioGRID) [PMID 20211142]; SCMH1 (IntAct/BioGRID) [PMID 20211142]; SDCBP (IntAct/BioGRID) [PMID 32296183]; SEC62 (IntAct) [PMID 20195357]; SMARCA2 (IntAct) [PMID 20195357]; SMARCD1 (IntAct/BioGRID) [PMID 20211142]; SOWAHC (IntAct/BioGRID) [PMID 20211142]; ST13 (IntAct) [PMID 20195357]; SUPT5H (IntAct/BioGRID) [PMID 20211142]; SYT1 (IntAct) [PMID 20195357]; TADA2A (BioGRID) [PMID 33961781]; TFAP2C (IntAct) [PMID 24835590]; TFF3 (IntAct/BioGRID) [PMID 25416956, 32296183]; THOC1 (IntAct) [PMID 20195357]; TIMELESS (IntAct/BioGRID) [PMID 20211142]; TNIP2 (BioGRID) [PMID 27609421]; TRIM5 (IntAct/BioGRID) [PMID 20211142]; TUBB4B (IntAct) [PMID 20195357]; UAP1L1 (BioGRID) [PMID 26344197]; UBA2 (IntAct) [PMID 20195357]; UBB (BioGRID) [PMID 33961781].
PCBD1 interacts with WDR1 (BioGRID) [PMID 26344197]; WWP1 (IntAct/BioGRID) [PMID 20211142]; YEATS2 (BioGRID) [PMID 33961781]; ZBTB25 (IntAct/BioGRID) [PMID 20211142]; ZMYM6 (BioGRID) [PMID 33961781]; ZNF195 (IntAct/BioGRID) [PMID 20211142]; ZNF202 (IntAct/BioGRID) [PMID 20211142]; ZNF23 (IntAct/BioGRID) [PMID 20211142]; ZNF263 (IntAct/BioGRID) [PMID 20211142]; ZNF451 (IntAct/BioGRID) [PMID 20211142]; ZNF567 (IntAct/BioGRID) [PMID 20211142]; ZNF688 (BioGRID) [PMID 26871637]; ZNF714 (IntAct/BioGRID) [PMID 20211142]; ZNF785 (BioGRID) [PMID 26871637]; ZZZ3 (BioGRID) [PMID 33961781].